Central memory CD8+ T cell, Peripheral blood
Homo sapiens, CellMarker 2.0

Cell Ontology: CL:0000907
Papers: Differential DNA Damage Response of Peripheral Blood Lymphocyte Populations. Frontiers in immunology 2021 (PMID 34594342)
Tissue: Peripheral blood
Condition: normal

Marker genes (4):
- CCR7 (C-C motif chemokine receptor 7): experiment (PMID 34594342)
- CD8A (CD8 subunit alpha): reported as CD8; experiment (PMID 34594342)
- CD45RO: experiment (PMID 34594342)
- CD3: experiment (PMID 34594342)
